Organism: Pseudomonas aeruginosa PAO1
Source: Gene Ontology annotations
Aspect: molecular function
Evidence codes: IBA biological aspect of ancestor; IEA electronic annotation

Genes annotated directly (3):
- pgk (phosphoglycerate kinase): enables, IBA
- atpA (ATP synthase subunit alpha): enables, IBA
- PA1769 (phosphoenolpyruvate synthase regulatory protein): enables, IEA

GO term: ADP binding
Binding to ADP, adenosine 5'-diphosphate.
Identifier: GO:0043531
Synonyms: adenosine 5'-diphosphate binding; adenosine diphosphate binding
Parent terms: is a adenyl ribonucleotide binding; is a anion binding
